mismatch repair complex
Escherichia coli K-12, Gene Ontology annotations

Any complex formed of proteins that act in mismatch repair.

Identifier: GO:0032300
Parent terms: is a protein-containing complex; part of intracellular anatomical structure
Child terms with annotated genes: MutS complex (1)
Aspect: cellular component
Evidence codes: IBA biological aspect of ancestor; IC inferred by curator; IEA electronic annotation; NAS non-traceable author statement

Genes annotated directly (3):
- mutH (DNA mismatch repair protein MutH): part of, IC PMID:31757945; NAS PMID:31757945
- mutL (DNA mismatch repair protein MutL): part of, IC PMID:31757945; NAS PMID:31757945; IEA; IBA
- mutS (DNA mismatch repair protein MutS): part of, IC PMID:31757945; NAS PMID:31757945
